microRNA set: mir-1237
Organism: Homo sapiens
Source: miEAA, miRBase Family precursor

microRNAs (1):
hsa-mir-1237
